microRNA set: UFL1
Species: Homo sapiens
Database: miEAA, miRTarBase mature

microRNAs (15):
hsa-miR-6730-3p, hsa-miR-4526, hsa-miR-203a-3p, hsa-miR-4256, hsa-miR-579-3p, hsa-miR-155-5p, hsa-miR-664b-3p, hsa-miR-382-5p, hsa-miR-744-3p, hsa-miR-335-3p, hsa-miR-3660, hsa-miR-5696, hsa-miR-495-5p, hsa-miR-4762-3p, hsa-miR-6719-3p
